# compound 8a [PMID: 23713581]

Organism: Homo sapiens
Source: Probes & Drugs

Targets (18):
- ACP1 (acid phosphatase 1): biochemical pActivity 6.47
- DUSP15 (dual specificity phosphatase 15): biochemical pActivity 5.54
- DUSP23 (dual specificity phosphatase 23): biochemical pActivity 5.47
- DUSP3 (dual specificity phosphatase 3): biochemical pActivity 5.23
- PTPN1 (protein tyrosine phosphatase non-receptor type 1): biochemical pActivity 5.77
- PTPN11 (protein tyrosine phosphatase non-receptor type 11): biochemical pActivity 6.25
- PTPN12 (protein tyrosine phosphatase non-receptor type 12): biochemical pActivity 6.1
- PTPN13 (protein tyrosine phosphatase non-receptor type 13): biochemical pActivity 6.41
- PTPN2 (protein tyrosine phosphatase non-receptor type 2): biochemical pActivity 4.95
- PTPN22 (protein tyrosine phosphatase non-receptor type 22): inhibitor; biochemical pActivity 6.77
- PTPN3 (protein tyrosine phosphatase non-receptor type 3): biochemical pActivity 5.8
- PTPN6 (protein tyrosine phosphatase non-receptor type 6): biochemical pActivity 6.04
- PTPN7 (protein tyrosine phosphatase non-receptor type 7): biochemical pActivity 5.52
- PTPN9 (protein tyrosine phosphatase non-receptor type 9): biochemical pActivity 6.23
- PTPRB (protein tyrosine phosphatase receptor type B): biochemical pActivity 6.33
- PTPRC (protein tyrosine phosphatase receptor type C): biochemical pActivity 5.5
- PTPRG (protein tyrosine phosphatase receptor type G): biochemical pActivity 5.4
- PTPRM (protein tyrosine phosphatase receptor type M): inhibitor; biochemical pActivity 5.15
